carnitine metabolic process
Xenopus tropicalis, Gene Ontology annotations

The chemical reactions and pathways involving carnitine (hydroxy-trimethyl aminobutyric acid), a compound that participates in the transfer of acyl groups across the inner mitochondrial membrane.

Identifier: GO:0009437
Synonyms: carnitine metabolism; vitamin Bt metabolic process; vitamin Bt metabolism
Parent terms: is a amino-acid betaine metabolic process
Child terms with annotated genes: carnitine metabolic process, CoA-linked (3); carnitine biosynthetic process (2)
Aspect: biological process
Evidence codes: IBA biological aspect of ancestor

Genes annotated directly: involved in, IBA (4):
- LOC100492865 (carnitine O-palmitoyltransferase 1, liver isoform)
- mhc1-uba6 (major histocompatibility complex, class 1, UB alpha chain, subfamily 6, member 1)
- cpt1b (carnitine palmitoyltransferase 1B)
- cpt1al (carnitine palmitoyltransferase 1A (liver) like)

Further genes annotated to more specific terms (5):
acadl bbox1 crat crata tmlhe
